Organism: Mus musculus
Source: miEAA, GO Annotations indirect mature

microRNAs (120):
- mmu-miR-327
- mmu-miR-130b-3p
- mmu-miR-760-5p
- mmu-miR-20a-5p
- mmu-miR-883a-5p
- mmu-miR-672-3p
- mmu-miR-148a-3p
- mmu-miR-466e-5p
- mmu-miR-136-5p
- mmu-miR-200c-3p
- mmu-miR-181a-5p
- mmu-miR-133a-3p
- mmu-miR-367-3p
- mmu-miR-466a-5p
- mmu-miR-150-5p
- mmu-miR-1897-5p
- mmu-miR-466j
- mmu-miR-30e-5p
- mmu-miR-466p-3p
- mmu-miR-92b-3p
- mmu-miR-184-3p
- mmu-miR-467f
- mmu-miR-692
- mmu-miR-15a-5p
- mmu-miR-1a-3p
- mmu-miR-1943-5p
- mmu-miR-340-5p
- mmu-miR-511-3p
- mmu-miR-466f-3p
- mmu-let-7b-5p
- mmu-miR-541-5p
- mmu-miR-344d-3p
- mmu-miR-706
- mmu-miR-425-5p
- mmu-miR-210-3p
- mmu-miR-539-5p
- mmu-miR-92a-3p
- mmu-miR-466q
- mmu-miR-32-5p
- mmu-miR-466n-5p
- mmu-miR-674-5p
- mmu-miR-1942
- mmu-miR-135a-5p
- mmu-miR-34b-5p
- mmu-miR-129-5p
- mmu-miR-433-3p
- mmu-miR-1958
- mmu-miR-149-5p
- mmu-miR-130a-3p
- mmu-miR-466m-5p
- mmu-miR-344e-3p
- mmu-miR-466e-3p
- mmu-miR-421-3p
- mmu-miR-669m-5p
- mmu-miR-410-3p
- mmu-miR-297b-3p
- mmu-miR-3062-5p
- mmu-miR-216b-5p
- mmu-miR-466k
- mmu-miR-466a-3p
- mmu-miR-377-3p
- mmu-miR-466h-5p
- mmu-miR-466o-3p
- mmu-miR-128-3p
- mmu-miR-758-3p
- mmu-miR-25-3p
- mmu-miR-329-3p
- mmu-miR-451a
- mmu-miR-466b-3p
- mmu-miR-125b-1-3p
- mmu-miR-7b-5p
- mmu-miR-106a-5p
- mmu-miR-470-5p
- mmu-miR-1198-5p
- mmu-miR-297b-5p
- mmu-miR-26a-5p
- mmu-miR-466i-3p
- mmu-miR-466m-3p
- mmu-miR-5125
- mmu-miR-1187
- mmu-miR-124-3p
- mmu-miR-297a-5p
- mmu-miR-466p-5p
- mmu-miR-466d-3p
- mmu-miR-16-5p
- mmu-miR-466d-5p
- mmu-miR-17-5p
- mmu-miR-9-5p
- mmu-miR-3073a-5p
- mmu-miR-204-5p
- mmu-miR-669c-3p
- mmu-miR-362-3p
- mmu-miR-148b-3p
- mmu-miR-22-3p
- mmu-miR-467g
- mmu-miR-5101
- mmu-miR-669f-3p
- mmu-miR-19b-3p
- mmu-miR-466c-3p
- mmu-miR-686
- mmu-miR-339-5p
- mmu-miR-223-3p
- mmu-miR-3473d
- mmu-miR-24-3p
- mmu-miR-216a-5p
- mmu-miR-1b-5p
- mmu-miR-132-3p
- mmu-miR-363-3p
- mmu-miR-301b-3p
- mmu-miR-19a-3p
- mmu-miR-152-3p
- mmu-miR-362-5p
- mmu-miR-3059-5p
- mmu-miR-466l-5p
- mmu-miR-324-3p
- mmu-miR-342-3p
- mmu-miR-466i-5p
- mmu-miR-301a-3p
- mmu-miR-200b-3p
- mmu-miR-297c-5p

microRNA set: associative learning (GO:0008306)
